Organism: Bos taurus
Source: Gene Ontology annotations
Aspect: biological process
Evidence codes: IEA electronic annotation

Genes annotated directly (1):
- TREM2 (triggering receptor expressed on myeloid cells 2): involved in, IEA

GO term: positive regulation of microglial cell migration
Any process that activates or increases the frequency, rate or extent of microglial cell migration.
Identifier: GO:1904141
Synonyms: up regulation of microglial cell migration; up-regulation of microglial cell migration; upregulation of microglial cell migration
Parent terms: is a positive regulation of glial cell migration; is a regulation of microglial cell migration; is a positive regulation of macrophage migration
Regulates: positively regulates microglial cell migration
